# synucleinopathy

Organism: Homo sapiens
Source: Harmonizome dataset DISEASES Curated Gene-Disease Association Evidence Scores
Set type: disease
Association: gene-disease associations by integrating evidence from manual literature curation
Measurement: association by literature curation

A neurodegenerative disease that is characterized by the abnormal accumulation of aggregates of alpha-synuclein protein in neurons, nerve fibres or glial cells. (Human Disease Ontology, DOID_0050890)

Genes (29):
- ATP13A2 (ATPase cation transporting 13A2)
- ATP1A3 (ATPase Na+/K+ transporting subunit alpha 3)
- ATP6AP2 (ATPase H+ transporting accessory protein 2)
- ATXN2 (ataxin 2)
- COQ2 (coenzyme Q2, polyprenyltransferase)
- DCTN1 (dynactin subunit 1)
- DNAJC6 (DnaJ heat shock protein family (Hsp40) member C6)
- EIF4G1 (eukaryotic translation initiation factor 4 gamma 1)
- FBXO7 (F-box protein 7)
- GBA1 (glucosylceramidase beta 1)
- GCH1 (GTP cyclohydrolase 1)
- GIGYF2 (GRB10 interacting GYF protein 2)
- HTRA2 (HtrA serine peptidase 2)
- LRRK2 (leucine rich repeat kinase 2)
- MAPT (microtubule associated protein tau)
- PARK7 (Parkinsonism associated deglycase)
- PINK1 (PTEN induced kinase 1)
- PLA2G6 (phospholipase A2 group VI)
- PRKN (parkin RBR E3 ubiquitin protein ligase)
- PRKRA (protein activator of interferon induced protein kinase EIF2AK2)
- SLC6A3 (solute carrier family 6 member 3)
- SNCA (synuclein alpha)
- SNCAIP (synuclein alpha interacting protein)
- SYNJ1 (synaptojanin 1)
- TAF1 (TATA-box binding protein associated factor 1)
- TH (tyrosine hydroxylase)
- TRPM7 (transient receptor potential cation channel subfamily M member 7)
- UCHL1 (ubiquitin C-terminal hydrolase L1)
- VPS35 (VPS35 retromer complex component)
